G82119TF
Homo sapiens, Enrichr library GlyGen Glycosylated Proteins 2022

Set type: proteins carrying a glycan
Resource: https://www.glygen.org/

Genes (38):
- ACE2 (angiotensin converting enzyme 2)
- ADAMTS12 (ADAM metallopeptidase with thrombospondin type 1 motif 12)
- APOD (apolipoprotein D)
- ASAH1 (N-acylsphingosine amidohydrolase 1)
- AZGP1 (alpha-2-glycoprotein 1, zinc-binding)
- BGN (biglycan)
- COL12A1 (collagen type XII alpha 1 chain)
- COL6A1 (collagen type VI alpha 1 chain)
- COL6A2 (collagen type VI alpha 2 chain)
- CPVL (carboxypeptidase vitellogenic like)
- DAG1 (dystroglycan 1)
- DCN (decorin)
- F11R (F11 receptor)
- FN1 (fibronectin 1)
- HP (haptoglobin)
- IL1RAP (interleukin 1 receptor accessory protein)
- ITGAV (integrin subunit alpha V)
- JCHAIN (joining chain of multimeric IgA and IgM)
- LAMP1 (lysosome associated membrane protein 1)
- LAMP2 (lysosome associated membrane protein 2)
- LRP1 (LDL receptor related protein 1)
- LTF (lactotransferrin)
- MASP1 (MBL associated serine protease 1)
- MPZ (myelin protein zero)
- MPZL1 (myelin protein zero like 1)
- MUC5B (mucin 5B, oligomeric mucus/gel-forming)
- MXRA5 (matrix remodeling associated 5)
- PIGR (polymeric immunoglobulin receptor)
- PLD3 (phospholipase D family member 3)
- PODXL (podocalyxin like)
- POSTN (periostin)
- RHO (rhodopsin)
- SERPINH1 (serpin family H member 1)
- TG (thyroglobulin)
- THBS1 (thrombospondin 1)
- THBS2 (thrombospondin 2)
- TMEM106B (transmembrane protein 106B)
- TSPAN3 (tetraspanin 3)
